PGM1-congenital disorder of glycosylation
Homo sapiens, GenCC gene-disease validity submissions

Identifier: MONDO:0013968

Genes (1):
- PGM1 (phosphoglucomutase 1): strong (autosomal recessive, Ambry Genetics); definitive (autosomal recessive, ClinGen) PMID:19625727 PMID:24499211; strong (autosomal recessive, Genomics England PanelApp); strong (autosomal recessive, Labcorp Genetics (formerly Invitae)) PMID:22492991 PMID:24499211; 3 more
